Organism: Xenopus laevis
Source: Gene Ontology annotations
Aspect: biological process
Evidence codes: IEA electronic annotation

Genes annotated directly (1):
- ublcp1.S (ubiquitin like domain containing CTD phosphatase 1 S homeolog): acts upstream of or within, IEA

GO term: regulation of proteasome assembly
Any process that modulates the rate, frequency, or extent of the aggregation, arrangement and bonding together of a mature, active proteasome complex.
Identifier: GO:0090364
Parent terms: is a regulation of protein-containing complex assembly
Regulates: regulates proteasome assembly
